Organism: Homo sapiens
Source: ChEA3 tissue library, lymphatic
Content: genes co-expressed with the factor in samples of this tissue

Co-expressed genes (300):
GRIK5, RNF112, RIMS4, PRPH, ENOX1, PLEKHA7, FAM13C, VWA2, SPSB4, FAM149A, TRDN, RXFP1, TDRD3, EBF3, GEM, IRX6, HFM1, LGI4, GLYATL2, ANKS1B, NUPR1, GRIN2C, MKX, ARHGAP10, KCNQ4,
MYOZ1, RPS16, EFNA3, KATNAL2, SLN, FGF16, RARRES2, BSPRY, S100A6, ZNF833P, LDB3, GKAP1, AC008074.1, FRMPD4, INMT-MINDY4, PGC, IGHV5-51, B4GALNT4, RP11-497J7.2, RASGEF1C, OSMR, TMEM59, DEFB124, TH, RP11-146E13.5,
FGF7, RNF130, EPO, FKBP7, HS3ST2, RP5-874C20.8, GFAP, SPMIP6, FAIM2, RP11-730G20.2, RP11-296A16.1, HPGDS, PABPN1L, EBF2, AMPD1, MPP2, MYL2, RP11-762I7.5, TRAV16, PDZRN3, XPNPEP2, ASIP, GNB3, RP11-578F21.6, COX7A1,
PFN4, VIT, SLC4A3, SEMA6C, CORO2B, ZNF34, KLHL30, ARPC4-TTLL3, PPP1R21, LGALS12, LA16C-60H5.7, LXN, C7, AC002985.3, CHRDL1, IGLV8-61, MFGE8, ADGRB3, RP1-130H16.18, PACRGL, CD81, MTIF3, SPA17, S100A9, SLC26A7,
PLXNB3, CAP2, NMNAT3, TRIP10, NEK11, SYN1, C3, TNNT3, HACE1, ARMC9, PNPLA4, CYP4B1, ZFYVE21, TRAV8-2, PTPRN, DNAAF11, ZNF335, RGS11, TRIM63, IGSF9, COPS2, CNGB1, CIDEA, FGD1, HCN2,
GXYLT2, CFAP46, AMPH, PRKN, SLC29A2, SNCG, EIF2D, LRRC23, SEPTIN3, RPL28, ADAMTSL2, DTNA, DYNC1I1, TMCO6, YBX3, KCNK2, RNF122, PPP1R3F, EBF4, ATN1, UNC45B, ADCY2, C11orf52, RCAN2, TMEM87A,
IL20RA, WASHC3, RABEPK, KLHL13, EIF1, ACTN2, CTHRC1, CASZ1, AIMP1, NRBP1, SPTBN4, BEGAIN, MAP1LC3C, C1orf54, SDCBP, TCEAL9, RAP1A, ADCY1, CCDC120, IPO5, TMEM132C, CLU, GRIP1, CRIP2, TEX264,
CSMD2, UBE2M, FBLN1, MISO1, ZFPM2, SERPINF1, TREM2, ZFP91-CNTF, PLEKHH2, RADIL, EFHB, FMO2, ZNF143, PTBP2, SYT4, ANXA11, PSD, TNNI1, NPTXR, NSMCE2, AUP1, WFDC1, PCYT1B, TDRD7, HMGN5,
C10orf95, CC2D2A, TOR1AIP1, SLC25A12, TFAP4, TBX15, LOXHD1, FAM229B, RAB3IL1, PTHLH, VASP, CYP7B1, EML1, HELQ, ILDR1, ILKAP, RAB2A, DYM, NCAPH2, CCDC47, MYF6, ROBO3, COX7A2, LYG1, PTPRS,
LIX1L, ABCA8, FHL1, FXYD6-FXYD2, PTPRZ1, DALRD3, NFX1, HECTD2, TMIGD3, CTD-2192J16.17, MEIS3, CTSF, PRDX5, TMEM54, LRRC24, GSTM5, SLC17A7, GFI1B, SLC2A4, ATOX1, FCN3, SLC35A1, ABCA9, THOC5, PPIB,
MCF2, PRIMPOL, AQP11, DCAF6, PARP6, PSME1, BMPER, NTPCR, TMEM38A, RP11-793H13.10, BICC1, ARHGEF10, CAST, GAL3ST1, INTS10, THYN1, NUBPL, TNNT2, ALKAL2, TJAP1, JAM3, TBC1D30, PACSIN3, FOLR2, CREB3,
TFAP2E, MAP7D1, RNF25, TRPM3, WDR47, CYBRD1, TTLL4, TNFRSF6B, DLGAP3, TMEM219, ZFP37, PMF1-BGLAP, RFX2, TOM1L1, CTNNAL1, AC007192.4, RNF167, PCSK2, IFT81, SEMA3B, CNTLN, KCNA6, NHEJ1, KIF5C, MREG

Transcription factor: SCMH1 (Scm polycomb group protein homolog 1)
